SETBP1 (Homo sapiens): relations recorded in MSigDB transcription factor motif sets

SETBP1 has its expression controlled by LEF1; NR3C1.